Organism: Rattus norvegicus
Source: Alliance of Genome Resources disease annotations
Evidence codes: IEA electronic annotation

Associated genes (1):
- Rp1l1 (RP1 like 1): implicated via orthology, IEA based on RP1L1 (Hsa)

Disease: occult macular dystrophy
A macular degeneration that is characterized by a central cone dysfunction leading to a loss of vision with a normal fundus and normal fluorescein angiography findings.
Identifier: DOID:0050578
Synonyms: OCCULT MACULOPATHY; OCMD; OMD
Parent terms: is a macular degeneration
